Organism: Homo sapiens
Source: miEAA, GO Annotations indirect mature

microRNAs (21):
hsa-miR-107, hsa-miR-122b-3p, hsa-miR-1271-5p, hsa-miR-1305, hsa-miR-133a-3p, hsa-miR-17-3p, hsa-miR-182-5p, hsa-miR-183-5p, hsa-miR-191-5p, hsa-miR-21-3p, hsa-miR-22-3p, hsa-miR-421, hsa-miR-4328, hsa-miR-4418, hsa-miR-4717-5p, hsa-miR-484, hsa-miR-505-3p, hsa-miR-509-3-5p, hsa-miR-509-5p, hsa-miR-7159-5p, hsa-miR-96-5p

microRNA set: positive regulation of cardiac muscle contraction (GO:0060452)
